Organism: Rattus norvegicus
Source: Alliance of Genome Resources disease annotations
Evidence codes: IEA electronic annotation

Associated genes (1):
- Yars2 (tyrosyl-tRNA synthetase 2): implicated via orthology, IEA based on YARS2 (Hsa)

Disease: myopathy, lactic acidosis, and sideroblastic anemia 2
A myopathy, lactic acidosis, and sideroblastic anemia characterized by marked phenotypic variablity in time of onset and severity of symptoms that has material basis in homozyous or compound heterozygous mutation in YARS2 on 12p11.21.
Identifier: DOID:0111186
Synonyms: MLASA2; YARS2-RELATED CONDITION; YARS2-RELATED DISORDERS
Parent terms: is a myopathy, lactic acidosis, and sideroblastic anemia
